Organism: Mus musculus
Source: miEAA, miRTarBase mature

microRNAs (9):
mmu-miR-362-3p, mmu-miR-3087-3p, mmu-miR-3090-3p, mmu-miR-1955-5p, mmu-miR-694, mmu-miR-350-3p, mmu-miR-329-3p, mmu-miR-466i-3p, mmu-miR-1199-5p

microRNA set: D230025D16Rik
